# cytolysis

Organism: Canis lupus familiaris
Source: Gene Ontology annotations
Aspect: biological process
Evidence codes: IBA biological aspect of ancestor; IEA electronic annotation

The rupture of cell membranes and the loss of cytoplasm.

Genes annotated directly (4):
- LOC480492 (lysozyme-like protein 6): involved in, IEA
- LOC487083 (lysozyme-like protein 1): involved in, IEA
- LYZF2 (lysozyme C, milk isozyme-like): involved in, IEA
- NINJ1 (ninjurin 1): involved in, IBA

Further genes annotated to more specific terms (1):
- GBP1 (guanylate binding protein 1)

Identifier: GO:0019835
Parent terms: is a cellular process
Child terms with annotated genes: cytolysis in another organism (1)
